3' overhang single-stranded DNA endonuclease activity
Xenopus tropicalis, Gene Ontology annotations

Catalysis of the hydrolysis of ester linkages within 3' overhang single-stranded deoxyribonucleic acid by creating internal breaks.

Identifier: GO:1990599
Synonyms: 3' overhang single-stranded DNA endodeoxyribonuclease activity
Parent terms: is a single-stranded DNA endonuclease activity
Aspect: molecular function
Evidence codes: IBA biological aspect of ancestor; IEA electronic annotation

Genes annotated directly (2):
- ercc4 (excision repair cross-complementation group 4): contributes to, IBA
- snd1 (staphylococcal nuclease and tudor domain containing protein 1): enables, IEA
